microRNA set: NONHSAG027412
Species: Homo sapiens
Database: miEAA, NPInter mature

microRNAs (1):
- hsa-miR-186-3p
